# deacylase activity

Organism: Drosophila melanogaster
Source: Gene Ontology annotations
Aspect: molecular function
Evidence codes: IBA biological aspect of ancestor; ISS sequence or structural similarity

Catalysis of the reaction: R-CO-X + H2O = R-COOH + HX, hydrolysis of an acyl group or groups from a substrate molecule.

Genes annotated directly (1):
- PGAP1 (Post-GPI attachment to proteins 1): enables, ISS; IBA

Further genes annotated to more specific terms (42):
- Abcd3 (ATP binding cassette subfamily D member 3)
- AlaRS (Alanyl-tRNA synthetase)
- AlaRS-m (Alanyl-tRNA synthetase, mitochondrial)
- beta-PheRS (Phenylalanyl-tRNA synthetase, beta-subunit)
- Cda5 (Chitin deacetylase-like 5)
- Cda9 (Chitin deacetylase-like 9)
- CG10802 (uncharacterized protein)
- CG13771 (uncharacterized protein)
- CG1635 (uncharacterized protein)
- CG1638 (uncharacterized protein)
- CG16985 (uncharacterized protein)
- CG16986 (uncharacterized protein)
- CG17065 (uncharacterized protein)
- CG1774 (uncharacterized protein)
- ChLD3 (Chitin and LDLR binding deacetylase 3)
- Dtd (D-aminoacyl-tRNA deacylase)
- HDAC1 (Histone deacetylase 1)
- HDAC11 (Histone deacetylase 11)
- HDAC3 (Histone deacetylase 3)
- HDAC4 (Histone deacetylase 4)
- HDAC6 (Histone deacetylase 6)
- Hibch (3-hydroxyisobutyryl-CoA hydrolase)
- IleRS (Isoleucyl-tRNA synthetase)
- IleRS-m (Isoleucyl-tRNA synthetase, mitochondrial)
- iPLA2-VIA (calcium-independent phospholipase A2 VIA)
- LeuRS (Leucyl-tRNA synthetase)
- LeuRS-m (Leucyl-tRNA synthetase, mitochondrial)
- PIG-L (Phosphatidylinositol glycan anchor biosynthesis class L)
- Ppt2 (Palmitoyl-protein Thioesterase 2)
- serp (serpentine)
- sfl (sulfateless)
- Sirt1 (Sirtuin 1)
- Sirt2 (Sirtuin 2)
- Sirt4 (Sirtuin 4)
- Sirt6 (Sirtuin 6)
- Sirt7 (Sirtuin 7)
- Targ1 (Terminal ADP-ribose protein glycohydrolase 1)
- Targ2 (Terminal ADP-ribose protein glycohydrolase 2)
- Targ3 (Terminal ADP-ribose protein glycohydrolase 3)
- ThrRS (Threonyl-tRNA synthetase)
- ValRS (Valyl-tRNA synthetase)
- ValRS-m (Valyl-tRNA synthetase, mitochondrial)

Identifier: GO:0160215
Parent terms: is a catalytic activity
Child terms with annotated genes: aminoacyl-tRNA deacylase activity (12); acyl-CoA hydrolase activity (10); deacetylase activity (20); NAD-dependent protein lysine deacylase activity (5)
